GO term: eukaryotic translation elongation factor 1 complex
Species: Bos taurus
Database: Gene Ontology annotations
Description: A multisubunit nucleotide exchange complex that binds GTP and aminoacyl-tRNAs, and catalyzes their codon-dependent placement at the A-site of the ribosome. In humans, the complex is composed of four subunits, alpha, beta, delta and gamma.
Identifier: GO:0005853
Parent terms: is a protein-containing complex; part of cytoplasm
Aspect: cellular component
Evidence codes: IEA electronic annotation

Genes annotated directly (3):
- EEF1D (eukaryotic translation elongation factor 1 delta): part of, IEA
- EEF1A2 (eukaryotic translation elongation factor 1 alpha 2): part of, IEA
- EEF1B2 (eukaryotic translation elongation factor 1 beta 2): part of, IEA
